Compounds and their targets, DrugCentral
Organism: Influenza B virus (strain B/Lee/1940)

oseltamivir: Neuraminidase (P03474; inhibitor; mechanism of action; pKi 8.96; enzyme)
peramivir: Neuraminidase (P03474; inhibitor; mechanism of action; pIC50 8.3; enzyme)
zanamivir: Neuraminidase (P03474; inhibitor; mechanism of action; pKi 10; enzyme)
